Organism: Homo sapiens
Source: Harmonizome dataset GO Biological Process Annotations 2015
Set type: biological process

Genes (1010):
A2M ABL1 ABR ABRAXAS1 ACE2 ACKR3 ACOD1 ACP5 ADA ADAM8 ADAMTS12 ADAMTS18 ADAR ADCYAP1 ADIPOQ ADORA1 ADORA2B ADORA3 ADRA2A AGT AGTR1 AHSG AIDA AIM2 AJUBA
AKT1 AKT1S1 ALOX12 AMBP AMBRA1 ANKRD1 ANKRD17 ANKRD42 ANKRD6 ANO6 ANXA2 AP1B1 AP1G1 AP1M1 AP1M2 AP1S1 AP1S2 AP1S3 AP2A1 AP2A2 AP2B1 AP2M1 AP2S1 APBB1 APCS
APEX1 APOA1 APOBEC3F APOBEC3G APOD APOE APOH ARF1 ARFGEF1 ARHGEF2 ARL6IP5 ARRB2 ASH1L ASIC2 ATF1 ATF2 ATF4 ATG7 ATM ATP2B4 ATP6V1H ATR AXIN1 AXIN2 B2M
BABAM1 BABAM2 BAG5 BAK1 BAX BCL10 BCL2L1 BCL2L11 BCL2L12 BCL6 BCLAF1 BCR BDKRB2 BECN1 BIRC2 BIRC3 BIRC7 BMAL1 BMP10 BMP2 BMP7 BMPR1A BRCA1 BRCC3 BRD4
BTK C1QBP C1QTNF1 C1QTNF12 C1QTNF3 C2 C3 C4BPA C4BPB C5 C6 C7 C8A C8B C8G C9 CACTIN CADM1 CALCA CALCRL CAMK2A CAMK2B CAMK2D CAMK2G CAPN3
CARD9 CASK CASP1 CASP12 CASP4 CASP5 CASP8 CASP9 CAV1 CAV3 CCAR2 CCL19 CCL21 CCL24 CCL3 CCL5 CCN2 CCR2 CCR7 CD109 CD14 CD1D CD226 CD247 CD27
CD276 CD28 CD34 CD36 CD37 CD4 CD44 CD46 CD47 CD55 CD59 CD74 CD86 CD8B CDC37 CDC42 CDK1 CDK6 CDK9 CDKN2A CDKN2D CEBPG CFB CFH CFI
CFP CGAS CHEK1 CHID1 CHMP4A CHMP4B CHORDC1 CHUK CLEC4M CLEC7A CLN3 CLOCK CLU CMA1 CNPY3 CNR1 CNR2 COCH COLEC12 COPS5 CPB2 CR1 CREB1 CREB3 CREB3L1
CREB3L3 CREBBP CRH CRTAM CRY1 CTSB CTSK CTSL CTSS CUL4A CX3CL1 CXCL12 CYLD CYP4F12 CYP4F2 DAB2 DAB2IP DACT1 DAXX DBNL DDIT3 DDX39B DDX5 DDX60 DEK
DHX58 DIXDC1 DMBT1 DMTN DNAJA1 DNAJB1 DOCK2 DUOXA1 DUOXA2 DUSP10 DUSP15 DUSP19 DUSP22 DUSP3 DUSP4 DUSP6 DUSP7 DVL2 DVL3 DYRK1A EDA2R EDN1 EDNRA EDNRB EEF1E1
EGFR EIF2AK1 EIF2AK2 EIF2AK3 ELANE ELAPOR1 ELK1 ELL3 ELMO1 ELMOD2 ENPP4 EP300 EPHA4 EPHB1 EPO ERAP1 ERCC6 EREG ERN1 EYA1 EYA3 F11 F12 F2 F2R
F2RL1 F3 F7 FABP4 FADD FBH1 FBLN5 FBXW7 FCER1A FCER1G FCN1 FECH FEM1A FEM1B FFAR2 FFAR3 FFAR4 FGF10 FGF19 FGF2 FGR FIGN FIGNL1 FKBP1B FKBP4
FKTN FLT4 FOS FOXA2 FOXC2 FOXF1 FOXM1 FOXO1 FOXP1 FOXP3 FYN FZD10 FZD4 FZD5 FZD7 FZD8 GAB1 GADD45A GADD45B GADD45G GATA3 GBA1 GGT1 GHRL GHSR
GJA1 GJD4 GP1BA GP5 GPER1 GPR37 GPR37L1 GPRC5B GPS2 GPX1 GPX2 GPX4 GREM1 GRIK2 GRINA GSK3B GSN GSTP1 GYPA H2AX HACD3 HBEGF HCK HDAC3 HDAC6
HEBP2 HERC5 HERPUD1 HGF HIC1 HIF1A HIPK2 HIPK3 HLA-E HMGA1 HMGA2 HMGCR HOPX HP HPSE HPX HRAS HRG HSBP1 HSF1 HSP90AA1 HSP90AB1 HSP90B1 HSPA1L HSPA8
HSPB1 HSPD1 HTRA1 HTRA2 HYAL2 HYOU1 IDO1 IER3 IFI16 IFIH1 IFIT1 IFNA10 IFNA14 IFNA16 IFNA17 IFNA2 IFNA21 IFNA4 IFNA5 IFNA6 IFNA7 IFNA8 IFNAR1 IFNAR2 IFNB1
IFNG IFNGR1 IFNGR2 IFNK IFNLR1 IFT20 IFT54 IFT88 IGBP1 IGF1R IKBKB IKBKE IKBKG IL10 IL12A IL12B IL12RB1 IL15 IL17A IL17B IL17C IL17F IL17RA IL17RC IL18
IL1A IL1B IL1R1 IL1RN IL2 IL20 IL20RB IL21 IL22RA2 IL23A IL23R IL26 IL27 IL2RA IL33 IL33R IL36R IL4 IL6 IL6ST ING2 INS INSL3 IRAK1 IRAK2
IRAK3 IRAK4 IRF1 IRF3 IRF7 ISL1 ITCH ITGA2 ITGAM ITGB2 JAK1 JAK2 JUN KANK1 KDM1A KLF4 KLK8 KLKB1 KMT5A KNG1 KRT1 LAG3 LAMP1 LARP1 LBH
LBP LCK LGMN LILRB1 LRRK2 LSM14A LTA LTBR LY96 LYN LZTS1 MAGI3 MAP2K1 MAP2K2 MAP2K3 MAP2K4 MAP2K6 MAP2K7 MAP3K1 MAP3K10 MAP3K11 MAP3K2 MAP3K20 MAP3K21 MAP3K3
MAP3K4 MAP3K5 MAP3K6 MAP3K7 MAP3K9 MAP4K1 MAP4K2 MAP4K4 MAP4K5 MAPK1 MAPK10 MAPK11 MAPK13 MAPK14 MAPK3 MAPK7 MAPK8 MAPK8IP1 MAPK8IP2 MAPK8IP3 MAPK9 MAPKAPK2 MAPKAPK3 MARCO MARVELD3
MAS1 MAVS MBIP MCL1 MDFI MDFIC MDM2 MECOM MED1 MEF2A MEF2C MEFV MEN1 MET METRNL MGLL MGMT MICA MICB MID1 MIF MINK1 MLC1 MLST8 MMP2
MMP26 MMP3 MSX1 MTA1 MTOR MUC1 MUL1 MVK MYC MYD88 MYLK MYO1F MYOD1 NACC2 NBR1 NCK1 NCOR1 NCR1 NCR3 NDEL1 NDFIP1 NECTIN2 NEK4 NEK6 NFE2L2
NFKB1 NFKB2 NFKBIA NFKBIB NKX3-1 NLRC4 NLRC5 NLRP1 NLRP12 NLRP3 NLRP6 NLRX1 NME5 NOD1 NOD2 NOL3 NONO NOS3 NOX1 NPAS2 NPC1 NPM1 NPY5R NR1D2 NR1H2
NR1H3 NRBP2 NRK NSD2 NSMCE1 NSMCE4A NT5E NTRK3 NUAK1 NUDT16 OMG OPA1 OSM OSMR OTUB1 OTULIN P4HB PACS1 PAFAH1B1 PAFAH1B2 PAK1 PAK2 PARK7 PARP9 PARPBP
PBK PCBP2 PDCD10 PDCD4 PDE2A PDGFA PDGFB PDGFRA PDIA2 PDILT PDPN PDX1 PELI1 PELI2 PER1 PGAP2 PGLYRP1 PGLYRP2 PGLYRP3 PGLYRP4 PIAS1 PIAS4 PIK3AP1 PIK3C3 PIK3CG
PIK3R1 PIK3R4 PIK3R6 PINK1 PKN1 PLA2G2A PLA2G7 PLA2R1 PLAT PLAU PLAUR PLCB1 PLEK PLG PLSCR1 PM20D1 PMAIP1 PML PNPT1 POLH POLQ POLR3B POLR3C POLR3D POLR3F
POLR3G PPARD PPARG PPEF2 PPM1B PPP2R5D PPP3CA PPP4C PPP4R2 PRDX1 PRKAA2 PRKCA PRKCD PRKCE PRKCG PRKCQ PRKG1 PRKN PROC PROS1 PSMA6 PSMB4 PSMD10 PTGER3 PTGER4
PTGES3 PTGIS PTGS2 PTK2B PTPN1 PTPN11 PTPN2 PTPN22 PTPN6 PTPRJ PVR PYCARD PYCR1 QSOX1 RAB12 RAB1B RAB33A RAB33B RAB7A RABGEF1 RAC1 RACK1 RAD51 RAD51AP1 RAD52
RAD9A RALB RAP2A REG3A REG3G RELA RFTN1 RFWD3 RHBDD3 RIGI RINT1 RIPK1 RIPK2 RIPK3 RNASEH2B RNF135 RNF168 RNF169 RNF216 RNF5 RNF8 RORA RPA1 RPA2 RPA3
RPS19 RPS27A RPS3 RPS6KA1 RPS6KA2 RPS6KA3 RPS6KA5 RPTOR RREB1 RSL1D1 RTEL1 RWDD3 S100A12 S100A14 S100A8 S100A9 SAA1 SAMHD1 SARM1 SASH1 SBNO2 SCARA5 SCARF1 SCFD1 SCGB1A1
SCOC SDCBP SELE SELENOS SELP SEMA4C SEMA7A SENP2 SERINC3 SERPINB2 SERPINB3 SERPINB4 SERPINB9 SERPINC1 SERPINE1 SERPINE2 SERPINF1 SERPINF2 SERPING1 SESN1 SESN2 SESN3 SETD6 SETMAR SFPQ
SFRP1 SFRP2 SFRP5 SH2D1A SH2D1B SH3RF1 SHARPIN SHPK SIN3A SIRT1 SIRT2 SIRT6 SKIL SLC25A6 SLC7A2 SMAD3 SMURF1 SMYD2 SNAI1 SNAI2 SNCA SNX4 SNX6 SOCS1 SOCS3
SOD1 SOD2 SOX15 SPAG9 SPIDR SPOP SPP1 SPRED1 SPRED2 SQSTM1 SRSF6 STAB2 STAT1 STAT2 STAT5A STAT5B STEAP3 STING1 STK24 STK25 STK26 STK3 STK39 STX2 STXBP5
SUMO1 SUPT5H SUSD4 SYK SYVN1 SZT2 TAB1 TAB2 TAB3 TAC1 TAF9 TAF9B TANK TAOK1 TAOK2 TAOK3 TARBP2 TBC1D14 TBC1D23 TBK1 TC2N TEC TEK TENT5A TERF2
TERF2IP TERT TEX15 TFF2 TGFB1 TGFB2 TGFBR2 TGM2 THBD THBS1 THOC1 THOC5 TICAM1 TIGAR TIPE2 TIRAP TKFC TLR1 TLR10 TLR2 TLR3 TLR4 TLR5 TLR6 TLR7
TLR8 TLR9 TMBIM6 TMEM161A TMPRSS6 TNF TNFAIP3 TNFAIP6 TNFRSF11A TNFRSF12A TNFRSF1A TNFRSF1B TNFSF11 TNFSF4 TNIK TNIP1 TNIP2 TNIP3 TNR TNXB TP53 TP73 TPD52L1 TPT1 TRAF2
TRAF3 TRAF3IP2 TRAF4 TRAF6 TRAFD1 TRAP1 TRIAP1 TRIL TRIM13 TRIM15 TRIM28 TRIM32 TRIM38 TRIM5 TRIP12 TRPC3 TRPV4 TSPAN32 TSPAN6 TSPAN8 TWIST1 TXK TXN TYK2 TYRO3
UACA UBA52 UBASH3B UBB UBC UBE2D1 UBE2D2 UBE2D3 UBE2N UBE2V2 UBQLN1 UBR5 UCN UIMC1 ULK1 ULK4 UNC5CL UNC93B1 USF1 USP1 USP17L2 USP18 USP19 USP47 VAMP2
VAMP3 VAMP7 VAMP8 VANGL2 VASH1 VAV2 VEGFA VIL1 VNN1 VTN WAC WDFY3 WFS1 WNT16 WNT4 WNT5A WNT7A WNT7B XBP1 XCL1 XDH XIAP YBX3 YWHAE ZBP1
ZEB2 ZFP36 ZKSCAN3 ZMYND11 ZNF277 ZNF385A ZNF622 ZNF675 ZP3 ZYX

Set: regulation of response to stress
Any process that modulates the frequency, rate or extent of a response to stress. Response to stress is a change in state or activity of a cell or an organism (in terms of movement, secretion, enzyme production, gene expression, etc.) as a result of a disturbance in organismal or cellular homeostasis, usually, but not necessarily, exogenous (e.g. temperature, humidity, ionizing radiation). (Gene Ontology, GO_0080134)
Link: http://amigo.geneontology.org/amigo/term/GO:0080134
